# HDAC9

Organism: Homo sapiens
Source: Harmonizome dataset Pathway Commons Protein-Protein Interactions
Set type: interacting protein
Association: protein-protein associations from low-throughput or high-throughput protein-protein interaction data
Measurement: association by data aggregation

histone deacetylase 9. Histones play a critical role in transcriptional regulation, cell cycle progression, and developmental events. Histone acetylation/deacetylation alters chromosome structure and affects transcription factor access to DNA. The protein encoded by this gene has sequence homology to members of the histone deacetylase family. This gene is orthologous to the Xenopus and mouse MITR genes. The MITR protein lacks the histone deacetylase catalytic domain. It represses MEF2 activity through recruitment of multicomponent corepressor complexes that include CtBP and HDACs. This encoded protein may play a role in hematopoiesis. Multiple alternatively spliced transcripts have been described for this gene but the full-length nature of some of them has not been determined. [provided by RefSeq, Jul 2008] (NCBI Entrez Gene Database, 9734)

Genes (136):
TP53, H3-3A, USF2, FIP1L1, NRIP1, HDAC4, PPP1CC, SMARCA4, MORF4L2, MKI67, HEY2, SMO, ETV6, UBE2I, SUMO2, HDAC1, JUN, RANGAP1, SMC3, RBM14, XRCC5, UTP6, HDAC5, RFXANK, SFN,
CBX5, ANKRA2, WNK4, SAE1, PARP12, HDAC3, EIF6, NUP62, MEF2C, SIN3B, WNK1, SYK, BCL11A, PKN1, MAPK8, YY1, SPTLC2, MAPK9, NUP210, TOP2B, PCDH9, KDM2A, TNFRSF8, CAMK1, ZMYND8,
ESR1, EHMT1, RUNX3, EBF1, BCL6, TBL1XR1, KAT2B, OSBPL1A, TMPO, PARP1, MTMR6, HNF1A, ARID1A, TRIB3, ZC3H11A, OLA1, HINT1, H4C6, SREBF1, PKD1, IDI2, ARHGAP35, SENP7, TPR, XRCC6,
USF1, SPEN, RANBP2, EIF2AK3, HELZ2, HSF4, NUP214, MAPK10, PPARGC1A, SUMO1, MEF2B, H3C15, NKRF, MAPK8IP3, WNT16, ZNF443, NUP93, ERCC5, LSM1, LPAR2, DNAH9, ADAR, KIF13B, LPAR4, SIN3A,
ATF7, ZBTB16, CACNA1A, E2F3, CSMD1, FOXP3, NCOR2, NCOR1, NUP153, YWHAZ, TPX2, MEF2A, MED23, TRAF3IP3, ELF1, RCC1, MAML1, EPHB6, TOP1, EIF4ENIF1, WDR35, YWHAE, KMT2B, POU2F3, SUV39H1,
DDX6, PANX3, TRIM29, CTBP1, H1-10, DROSHA, NOP2, CEBPB, ARNT2, PRKDC, PLPP3

Link: http://www.ncbi.nlm.nih.gov/gene/9734
